Organism: Mus musculus
Source: Gene Ontology annotations
Aspect: biological process
Evidence codes: IEA electronic annotation; ISO sequence orthology; ISS sequence or structural similarity

Genes annotated directly (5):
- Dnm2 (dynamin 2): involved in, ISO
- Gnal (guanine nucleotide binding protein, alpha stimulating, olfactory type): involved in, ISO; IEA
- Lrrk2 (leucine-rich repeat kinase 2): involved in, IEA; ISO
- Sin3a (SIN3 transcription regulator family member A): involved in, IEA
- Tgm2 (transglutaminase 2, C polypeptide): involved in, ISS; IEA; ISO

Further genes annotated to more specific terms (37):
- Adcy5 (adenylate cyclase 5)
- Adcy6 (adenylate cyclase 6)
- Drd1 (dopamine receptor D1)
- Drd2 (dopamine receptor D2)
- Drd3 (dopamine receptor D3)
- Drd4 (dopamine receptor D4)
- Drd5 (dopamine receptor D5)
- Flna (filamin, alpha)
- Gm527 (predicted gene 527)
- Gna11 (guanine nucleotide binding protein, alpha 11)
- Gna14 (guanine nucleotide binding protein, alpha 14)
- Gna15 (guanine nucleotide binding protein, alpha 15)
- Gnai1 (G protein subunit alpha i1)
- Gnao1 (guanine nucleotide binding protein, alpha O)
- Gnaq (guanine nucleotide binding protein, alpha q polypeptide)
- Gnas (GNAS complex locus)
- Gnb5 (guanine nucleotide binding protein (G protein), beta 5)
- Gper1 (G protein-coupled estrogen receptor 1)
- Htr1a (5-hydroxytryptamine (serotonin) receptor 1A)
- Htr2a (5-hydroxytryptamine (serotonin) receptor 2A)
- Htr2b (5-hydroxytryptamine (serotonin) receptor 2B)
- Htr2c (5-hydroxytryptamine (serotonin) receptor 2C)
- Htr3a (5-hydroxytryptamine (serotonin) receptor 3A)
- Htr3b (5-hydroxytryptamine (serotonin) receptor 3B)
- Htr4 (5 hydroxytryptamine (serotonin) receptor 4)
- Htr6 (5-hydroxytryptamine (serotonin) receptor 6)
- Htr7 (5-hydroxytryptamine (serotonin) receptor 7)
- Htt (huntingtin)
- Klf16 (Kruppel-like transcription factor 16)
- Ncstn (nicastrin)
- Nherf1 (NHERF family PDZ scaffold protein 1)
- Oprm1 (opioid receptor, mu 1)
- Ptger1 (prostaglandin E receptor 1 (subtype EP1))
- Rgs9 (regulator of G-protein signaling 9)
- Slc1a1 (solute carrier family 1 (neuronal/epithelial high affinity glutamate transporter, system Xag), member 1)
- Slc6a4 (solute carrier family 6 (neurotransmitter transporter, serotonin), member 4)
- Taar1 (trace amine-associated receptor 1)

GO term: cellular response to dopamine
Any process that results in a change in state or activity of a cell (in terms of movement, secretion, enzyme production, gene expression, etc.) as a result of a dopamine stimulus.
Identifier: GO:1903351
Parent terms: is a cellular response to catecholamine stimulus; is a response to dopamine
Child terms with annotated genes: serotonin receptor signaling pathway (13); G protein-coupled dopamine receptor signaling pathway (27)
